Compound: PD128173
Species: Homo sapiens
Database: Probes & Drugs

Targets (6):
- CYP2C8 (cytochrome P450 family 2 subfamily C member 8): biochemical pActivity 6.0
- CYP2C19 (cytochrome P450 family 2 subfamily C member 19): biochemical pActivity 6.0
- CYP2C9 (cytochrome P450 family 2 subfamily C member 9): biochemical pActivity 6.0
- AKT1 (AKT serine/threonine kinase 1): cellular pActivity 7.36
- AKT3 (AKT serine/threonine kinase 3): cellular pActivity 6.77
- AKT2 (AKT serine/threonine kinase 2): cellular pActivity 7.75
